# lateral mesodermal cell differentiation

Organism: Danio rerio
Source: ZFIN single-gene phenotypes, by affected structure or process
Aspect: biological process

The process in which a relatively unspecialized cell acquires the specialized features of a lateral mesoderm cell.

Genes whose perturbation gives this phenotype (1):
- osr1 (odd-skipped related transcription factor 1): (disrupted) AB/TU + MO2-osr1 ZDB-PUB-080915-23

Identifier: GO:0048371
Synonyms: lateral mesoderm cell differentiation; lateral plate mesoderm cell differentiation; lateral plate mesodermal cell differentiation
Parent terms: is a mesodermal cell differentiation; part of lateral mesoderm formation
